Ligand Perturbations from GEO
Homo sapiens, Enrichr library Enrichr Libraries Most Popular Genes

Set type: genes that appear most often in gene set libraries or data types
Resource: http://amp.pharm.mssm.edu/Enrichr

Up-regulated or higher (104):
ACTB, ACTG1, ACTR3, ALDOA, ANP32B, ARPC3, ATF4, ATP1A1, ATP5MC3, ATP5MK, B2M, BHLHE40, C3, CCN1, CCT2, CCT7, CEBPB, CLIC1, COX6A1, CRELD2, CXCL1, CYCS, DDIT4, DUSP1, DYNLL1,
EEF1A1, EGR1, EIF1, EIF4A1, ERH, ERRFI1, FBL, FHL2, FOS, FTH1, GADD45A, GADD45G, GAPDH, H2AZ1, HIF1A, HNRNPAB, HSP90AA1, HSP90AB1, HSP90B1, HSPA5, HSPA8, HSPD1, HSPH1, IER2, IER3,
IFITM3, IRF1, ISG20, JUNB, JUND, KLF4, LDHA, LGALS1, LGALS3BP, MANF, MAT2A, MORF4L2, MRFAP1, MT2A, NFKBIA, NHP2, NPM1, NRIP1, ODC1, PCBP1, PCNA, PGAM1, PIM1, PIM3, PLAC8,
PMAIP1, PNP, PPA1, PPIA, PSMA6, PTMA, RAN, RPL22L1, RPL41, RPS2, RPS26, SAT1, SDC4, SGK1, SLC3A2, SLC7A5, SPP1, SRM, SRSF2, TIPARP, TMSB4X, TUBA1A, TUBA1B, TUBA1C, TUBB6,
UBC, UBE2S, UGDH, YBX1

Down-regulated or lower (101):
LGALS1, RPL11, RPL13, RPL22, DYNLL1, RPL21, RPS7, IFITM3, RPS3A1, RPL17, RABAC1, HSP90AB1, RPL26, RPL6, GSTM1, FTH1, SQSTM1, RPS2, H3-3B, RPL38, RPL13A, RPS17, COX7A2L, RPS11, RPL34,
SELENBP1, RPLP0, RPL7A, RPL23A, RPS10, DDIT4, H2AZ2, TPT1, RPL36A, RPL19, RPS5, DCN, BTG1, PTMA, IGFBP3, RPS12, RPLP2, TMSB10, S100A6, RPS28, CCN2, RPL36, RPL12, FAU, RPLP1,
RPL28, RPS6, RPS29, EEF1A1, RPS19, CST3, RPS8, RPL8, NDRG1, RACK1, RPS4X, ANXA1, MARCKS, RPS27A, LDHA, RPL5, RPS15A, GAPDH, PRNP, MGP, RPS14, RPL3, ACTB, EEF2, TGFBI,
LAPTM4A, RPS20, RPL10A, ID1, TUBA1C, RGS2, CCNG2, RPS18, TXNIP, KRT18, EIF4A2, RPS24, ID3, RPS23, GABARAPL1, RPL7, SELENOP, PSAP, TMSB4X, RPS3, RPL37A, S100A10, RSRP1, TUBA1A, RPS21,
ITM2B
